hemidesmosome assembly (GO:0031581)
Caenorhabditis elegans, WormEnrichr library GO Biological Process AutoRIF Predicted zscore

Set type: genes predicted for the term from their co-expression with genes already linked to it

Genes (200):
vab-10, T04B8.5, unc-82, cpna-1, hlb-1, Y75B8A.6, vha-20, Y54F10AM.8, F13D2.1, F14B8.5, mup-4, rga-9, unc-116, egl-19, cdh-1, pan-1, ifo-1, lrp-1, dys-1, maph-1.1, emb-9, sdha-1, plx-1, unc-112, dec-7,
unc-22, fln-2, fasn-1, dre-1, eat-17, fdgt-1, ketn-1, dhcr-24, acy-3, sup-37, ptp-1, dpyd-1, rml-4, hum-6, nhl-1, syg-1, cdh-5, blmp-1, lrp-2, F21C10.7, hum-4, sca-1, spc-1, K03B8.6, F10G8.8,
hsp-3, inx-13, Y65B4BL.1, vha-12, lrk-1, gei-1, fbn-1, epi-1, apa-2, nep-22, ptc-3, mrp-1, sorb-1, F30H5.3, deb-1, ifa-1, K09A9.6, kcc-1, hum-7, F07A11.4, H11E01.3, gon-1, mca-3, phy-2, F55H12.3,
cst-2, him-4, nra-4, tub-2, fig-1, sym-1, slo-1, dep-1, tln-1, alp-1, ifp-1, ncx-2, tmem-24, mig-6, nid-1, srap-1, nep-17, mua-6, unc-53, mua-3, dnbp-1, klp-4, unc-52, igcm-1, ZC190.4,
bli-3, col-99, mbl-1, vha-5, ptr-19, lin-14, clc-8, jac-1, unc-33, pcp-3, unc-44, myrf-1, ctsa-2, dig-1, unc-73, uggt-1, noah-1, pes-7, sma-9, ptr-21, hda-4, gldi-9, dnj-7, ace-2, vha-11,
zfh-2, ajm-1, aagr-4, plx-2, oac-46, myo-3, eps-8, K02F3.2, unc-83, lam-2, T23F2.2, unc-70, epg-3, zoo-1, adt-2, haf-4, pat-12, pxn-2, C14B9.2, unc-89, atgp-1, sec-16A.2, ifd-1, itx-1, wdr-62,
let-805, sma-1, unc-68, mct-4, R09H10.5, egl-15, T28C6.7, nhr-119, gck-4, vha-15, F43B10.1, vab-19, uso-1, noah-2, acn-1, jph-1, rbc-1, tag-278, myrf-2, lam-1, H43E16.1, dpy-18, eef-1A.2, shn-1, ifb-1,
smp-2, grh-1, C09F9.2, T21B6.3, let-2, frm-5.1, pxn-1, Y57G11C.31, T19D12.1, Y16B4A.2, dapk-1, nep-2, F39C12.1, T12D8.9, cor-1, F09B12.3, vwa-8, nhr-41, let-268, pat-2, mca-2, F54D1.6, par-1, cpna-2, T16G12.1
